microRNA set: Proliferative Glomerulonephritis
Species: Homo sapiens
Database: miEAA, HMDD precursor

microRNAs (1):
hsa-mir-106a
